Organism: Rattus norvegicus
Source: Rat Genome Database disease ontology annotations
Evidence codes: ISO sequence orthology

Genes annotated directly (2):
- Clu (clusterin): ISO PMID:10502582
- Tacstd2 (tumor-associated calcium signal transducer 2): ISO from CTD; ISO from OMIM; ISO from ClinVar PMID:28492532

Disease: gelatinous drop-like corneal dystrophy
An epithelial and subepithelial dystrophy that is characterized by severe corneal amyloidosis leading to blindness and that has material basis in homozygous or compound heterozygous mutation in the TACSTD2 gene which encodes the monoclonal antibody-defined, tumor-associated antigen GA733-1, on chromosome 1p32.
Identifier: DOID:0060449
Synonyms: amyloid corneal dystrophy, Japanese type; CDGDL; Corneal amyloidosis; GDCD; GDLD; GELATINOUS DROPLIKE CORNEAL DYSTROPHY
Parent terms: is a autosomal recessive disease; is a epithelial and subepithelial dystrophy; is a lattice corneal dystrophy
